Organism: Homo sapiens
Source: Enrichr library DSigDB
Set type: genes related to a drug: targets, kinase assay hits, perturbation signatures and literature links
Resource: http://tanlab.ucdenver.edu/DSigDB/DSigDBv1.0/

Genes (26):
TSHR, TAAR1, CES1, ADAM10, ESR1, CES2, ADAM17, TDP1, CHRM5, KCNQ1, CDC25C, DRD3, CDK1, CES3, CHRM4, AR, PPARD, NR3C1, HMOX1, CCNB1, CYP19A1, CAT, PTGS2, KCNK3, IL1B,
GNA15

Set: Bis-gma CTD 00007186
